autosomal recessive intellectual developmental disorder 59
Xenopus tropicalis, Alliance of Genome Resources disease annotations

An autosomal recessive intellectual developmental disorder that has material basis in homozygous mutation in the IMPA1 gene on chromosome 8q21.

Identifier: DOID:0081221
Synonyms: IMPA1-RELATED CONDITION; INTELLECTUAL DISABILITY, AUTOSOMAL RECESSIVE 59; mental retardation, autosomal recessive 59; MRT59
Parent terms: is a autosomal recessive intellectual developmental disorder
Evidence codes: IEA electronic annotation

Associated genes (1):
- impa1 (inositol(myo)-1(or 4)-monophosphatase 1): implicated via orthology, IEA based on IMPA1 (Hsa)
